GO term: mitochondrial tRNA wobble position uridine thiolation
Species: Gallus gallus
Database: Gene Ontology annotations
Description: The process in which a uridine residue at position 34 in the anticodon of a mitochondrial tRNA is post-transcriptionally thiolated at the C2 position. This process involves transfer of a sulfur from L-cysteine to position C2 by several steps.
Identifier: GO:1990799
Parent terms: is a tRNA wobble position uridine thiolation; is a mitochondrial tRNA wobble uridine modification; is a mitochondrial tRNA thio-modification
Aspect: biological process
Evidence codes: IBA biological aspect of ancestor

Genes annotated directly (1):
- TRMU (tRNA 5-methylaminomethyl-2-thiouridylate methyltransferase): involved in, IBA
